Organism: Rattus norvegicus
Source: Reactome, Enrichment Map gene sets
Note: members projected from human orthologs

Genes (9):
- Slc9a1 (solute carrier family 9 member A1)
- Slc9a2 (solute carrier family 9 member A2)
- Slc9a3 (solute carrier family 9 member A3)
- Slc9a4 (solute carrier family 9 member A4)
- Slc9a5 (solute carrier family 9 member A5)
- Slc9a6 (solute carrier family 9 member A6)
- Slc9a7 (solute carrier family 9 member A7)
- Slc9a8 (solute carrier family 9 member A8)
- Slc9a9 (solute carrier family 9 member A9)

Pathway: Sodium Proton exchangers
Identifier: 10185527
